Organism: Mus musculus
Source: Gene Ontology annotations
Aspect: molecular function
Evidence codes: IBA biological aspect of ancestor; IEA electronic annotation; ISO sequence orthology; ISS sequence or structural similarity; TAS traceable author statement

Genes annotated directly (5):
- Prss50 (serine protease 50): enables, IBA; IEA; ISO
- Psmb5 (proteasome (prosome, macropain) subunit, beta type 5): enables, IEA; ISO
- Psmb6 (proteasome (prosome, macropain) subunit, beta type 6): enables, IEA; ISO
- Psmb7 (proteasome (prosome, macropain) subunit, beta type 7): enables, IEA; ISO
- Tasp1 (taspase, threonine aspartase 1): enables, TAS; IEA; ISS; IBA; 1 more

Genes annotated directly: enables, IEA (4):
Psmb10, Psmb11, Psmb8, Psmb9

GO term: threonine-type endopeptidase activity
Catalysis of the hydrolysis of internal peptide bonds in a polypeptide chain by a mechanism in which the hydroxyl group of a threonine residue at the active center acts as a nucleophile.
Identifier: GO:0004298
Synonyms: threonine endopeptidase activity
Parent terms: is a endopeptidase activity; is a threonine-type peptidase activity
